# decreased protein localization to growing cell tip, with protein distributed in plasma membrane or cortex

Organism: Schizosaccharomyces pombe
Source: PomBase single-locus phenotype annotations

A cell phenotype observed in the vegetative growth phase of the life cycle in which the localization of a protein to a growing cell tip is decreased, and the protein is also detected distributed throughout the plasma membrane and/or cell cortex.

Genes whose perturbation gives this phenotype (2):
- rax2 (cell polarity factor Rax2): rax2delta (deletion, microscopy) PMID:17085965
- cdc42 (Rho family GTPase Cdc42): cdc42-mCherrySW-2ritC (fusion_or_chimera, Not assayed or wild type, microscopy) PMID:39333500; cdc42-mCherrySW-ritC (fusion_or_chimera, Not assayed or wild type, microscopy) PMID:39333500

Identifier: FYPO:0003317
Synonyms: decreased protein localisation to growing cell tip, with protein distributed in plasma membrane or cortex; decreased protein localization to growing cell end, with protein distributed in plasma membrane or cortex; decreased protein localization to growing cell tip, with protein distributed in cell membrane or cortex; decreased protein localization to growing cell tip, with protein distributed in plasma membrane or cortex, during vegetative growth; reduced protein localization to growing cell tip, with protein distributed in plasma membrane or cortex
Parent terms: is a decreased protein localization to growing cell tip
